Organism: Gallus gallus
Source: miRDB v6.0
Method: targets predicted by MirTarget, scored from 50 to 100; a score above 80 is most likely real

Predicted targets, score 80 to 90 (3):
PI4KB, C20orf96, MARK1

Predicted targets, score 90 to 100 (1):
- KIF1A (kinesin family member 1A)

Transcript models since retired from RefSeq, score 80 or more (10):
XM_015277093, XM_015277096, XM_015277098, XM_015298224, XM_015277095, XM_015277094, XM_015273207, XM_015277092, XM_015283899, XM_015283900

microRNA: gga-miR-128-1-5p
